Organism: Rattus norvegicus
Source: miRDB v6.0
Method: targets predicted by MirTarget, scored from 50 to 100; a score above 80 is most likely real

Predicted targets, score 80 to 90 (55):
- Acsbg1 (acyl-CoA synthetase bubblegum family member 1)
- Arid3b (AT-rich interaction domain 3B)
- Armc1 (armadillo repeat containing 1)
- Bhlhe40 (basic helix-loop-helix family, member e40)
- Cd47 (Cd47 molecule)
- Cgnl1 (cingulin-like 1)
- Cln8 (CLN8, transmembrane ER and ERGIC protein)
- Copz2 (coat protein complex I subunit zeta 2)
- Csrp1 (cysteine and glycine-rich protein 1)
- Dact2 (dishevelled-binding antagonist of beta-catenin 2)
- Dag1 (dystroglycan 1)
- Dmp1 (dentin matrix acidic phosphoprotein 1)
- Egr4 (early growth response 4)
- Elk1 (ETS transcription factor ELK1)
- Epb41l1 (erythrocyte membrane protein band 4.1-like 1)
- Ets1 (ETS proto-oncogene 1, transcription factor)
- Glod5 (glyoxalase domain containing 5)
- Glra1 (glycine receptor, alpha 1)
- Gpr19 (G protein-coupled receptor 19)
- H6pd (hexose-6-phosphate dehydrogenase (glucose 1-dehydrogenase))
- Havcr2 (hepatitis A virus cellular receptor 2)
- Hycc2 (hyccin PI4KA lipid kinase complex subunit 2)
- Ikbkb (inhibitor of nuclear factor kappa B kinase subunit beta)
- Iqsec3 (IQ motif and Sec7 domain ArfGEF 3)
- Itga5 (integrin subunit alpha 5)
- Lnx2 (ligand of numb-protein X 2)
- Lrrc32 (leucine rich repeat containing 32)
- Mapk1 (mitogen activated protein kinase 1)
- Ncald (neurocalcin delta)
- Ncan (neurocan)
- Neu1 (neuraminidase 1)
- Plekhd1 (pleckstrin homology and coiled-coil domain containing D1)
- Prss35 (serine protease 35)
- Psrc1 (proline and serine rich coiled-coil 1)
- Ralgapa1 (Ral GTPase activating protein catalytic subunit alpha 1)
- Rcor1 (REST corepressor 1)
- Rpusd3 (RNA pseudouridine synthase D3)
- Sh3bgr (SH3 domain binding glutamate-rich protein)
- Snap29 (synaptosome associated protein 29)
- Spock1 (sparc/osteonectin, cwcv and kazal like domains proteoglycan 1)
- Sstr3 (somatostatin receptor 3)
- Stxbp2 (syntaxin binding protein 2)
- Syk (spleen associated tyrosine kinase)
- Tgm2 (transglutaminase 2)
- Tln1 (talin 1)
- Tom1 (target of myb1 membrane trafficking protein)
- Trmt9b (tRNA methyltransferase 9B (putative))
- Ubash3b (ubiquitin associated and SH3 domain containing, B)
- Ubiad1 (UbiA prenyltransferase domain containing 1)
- Uggt1 (UDP-glucose glycoprotein glucosyltransferase 1)
- Vps26a (VPS26 retromer complex component A)
- Wnt9b (Wnt family member 9B)
- Zfp445 (zinc finger protein 445)
- Zfp609 (zinc finger protein 609)
- Zmiz1 (zinc finger, MIZ-type containing 1)

Predicted targets, score 90 to 100 (23):
- Metap1 (methionyl aminopeptidase 1)
- Clcn4 (Cl-/H+ antiporter 4)
- Hip1 (huntingtin interacting protein 1)
- Vldlr (very low density lipoprotein receptor)
- Tspan18 (tetraspanin 18)
- Tnr (tenascin R)
- Ubxn10 (UBX domain protein 10)
- Sycp1 (synaptonemal complex protein 1)
- Clec4a1 (C-type lectin domain family 4, member A1)
- Cstpp1 (centriolar satellite-associated tubulin polyglutamylase complex regulator 1)
- Scd (stearoyl-CoA desaturase)
- Ggt7 (gamma-glutamyltransferase 7)
- Hspa12b (heat shock protein family A (Hsp70) member 12B)
- Sarm1 (sterile alpha and TIR motif containing 1)
- Slc5a3 (solute carrier family 5 member 3)
- Tomm34 (translocase of outer mitochondrial membrane 34)
- Zc3h10 (zinc finger CCCH type containing 10)
- Shisa7 (shisa family member 7)
- Abcc1 (ATP binding cassette subfamily C member 1)
- Homer1 (homer scaffold protein 1)
- Sirt2 (sirtuin 2)
- Palm (paralemmin)
- Dhx33 (DEAH-box helicase 33)

Transcript models since retired from RefSeq, score 80 or more (1):
- NM_001109374

microRNA: rno-miR-326-3p
